GO term: midbrain morphogenesis
Species: Rattus norvegicus
Database: Gene Ontology annotations
Description: The developmental process by which a midbrain is generated and organized.
Identifier: GO:1904693
Parent terms: is a anatomical structure morphogenesis; part of midbrain development; part of brain morphogenesis
Aspect: biological process
Evidence codes: ISO sequence orthology

Genes annotated directly (1):
- Sos1 (SOS Ras/Rac guanine nucleotide exchange factor 1): acts upstream of or within, ISO
